VPS26A
Homo sapiens, miEAA, miRTarBase mature

microRNAs (9):
hsa-miR-106b-5p, hsa-miR-17-5p, hsa-miR-20a-5p, hsa-miR-20b-5p, hsa-miR-21-5p, hsa-miR-373-3p, hsa-miR-519d-3p, hsa-miR-7-5p, hsa-miR-93-5p
